# outflow tract septum morphogenesis

Organism: Mus musculus
Source: Gene Ontology annotations
Aspect: biological process
Evidence codes: IEA electronic annotation; IGI genetic interaction; IMP mutant phenotype; ISO sequence orthology; TAS traceable author statement

The process in which the anatomical structures of the outflow tract septum are generated and organized. The outflow tract septum is a partition in the outflow tract.

Genes annotated directly (29):
- Bmp4 (bone morphogenetic protein 4): involved in, IMP PMID:15070745; IMP PMID:18924235
- Bmpr1a (bone morphogenetic protein receptor, type 1A): involved in, IMP PMID:15073157
- Bmpr2 (bone morphogenetic protein receptor type 2): involved in, IMP PMID:12441304
- Dvl3 (dishevelled segment polarity protein 3): acts upstream of or within, IMP PMID:19008950
- Eng (endoglin): involved in, IGI with Smad4 PMID:17628518
- Fgf8 (fibroblast growth factor 8): involved in, IGI with Tbx1 PMID:20807544
- Fgfr2 (fibroblast growth factor receptor 2): acts upstream of or within, IMP PMID:16687131
- Gata6 (GATA binding protein 6): involved in, IEA; ISO
- Isl1 (ISL1 transcription factor, LIM/homeodomain): involved in, IGI with Ctnnb1 PMID:17519333
- Lrp2 (low density lipoprotein receptor-related protein 2): involved in, IMP PMID:26822476
- Msx2 (msh homeobox 2): acts upstream of or within, IGI with Msx1 PMID:17601530
- Nkx2-5 (NK2 homeobox 5): involved in, IEA; ISO
- Nrp1 (neuropilin 1): involved in, IMP (occurs in outflow tract endothelium) PMID:26053665; IEA
- Nrp2 (neuropilin 2): involved in, IGI with Sema3c PMID:26053665; IEA
- Parva (parvin, alpha): involved in, IMP PMID:19798050
- Rara (retinoic acid receptor, alpha): acts upstream of or within, IGI with Rarb (results in morphogenesis of outflow tract) PMID:9659935 | involved in, IEA
- Rarb (retinoic acid receptor, beta): acts upstream of or within, IGI with Rara (results in morphogenesis of outflow tract) PMID:9659935 | involved in, IEA
- Robo1 (roundabout guidance receptor 1): involved in, IGI with Robo2 (part of aorta development) PMID:25691540
- Robo2 (roundabout guidance receptor 2): involved in, IGI with Robo1 (part of aorta development) PMID:25691540
- Sema3c (sema domain, immunoglobulin domain (Ig), short basic domain, secreted, (semaphorin) 3C): involved in, IGI with Nrp2 PMID:26053665; IGI with Nrp1 PMID:26053665; IMP PMID:26053665
- Smad4 (SMAD family member 4): involved in, IGI with Eng PMID:17628518
- Smad6 (SMAD family member 6): involved in, IMP PMID:10655064
- Tbx1 (T-box 1): involved in, IMP PMID:20807544
- Tbx2 (T-box 2): involved in, IMP PMID:15459098
- Tbx20 (T-box 20): involved in, IMP PMID:15843409; IEA; ISO
- Tgfb2 (transforming growth factor, beta 2): involved in, IMP PMID:11390347; IMP PMID:9217007
- Tgfbr2 (transforming growth factor, beta receptor II): involved in, IMP PMID:20652948
- Vangl2 (VANGL planar cell polarity 2): involved in, TAS PMID:20299672
- Zfpm2 (zinc finger protein, multitype 2): involved in, IEA; ISO

Shown not to apply (2):
- Acvr1 (activin A receptor, type 1): involved in, IMP PMID:16140292
- Bmpr2 : involved in, IMP PMID:19409885

Identifier: GO:0003148
Parent terms: is a cardiac septum morphogenesis; part of outflow tract morphogenesis
